Gene list: branched
Organism: Homo sapiens
Source: Harmonizome dataset GeneRIF Biological Term Annotations
Set type: biological term
Association: gene-biological term associations from literature-supported statements describing functions of genes
Measurement: association by literature curation

Genes (30):
- STRA13
- EGFR (epidermal growth factor receptor)
- NCKIPSD (NCK interacting protein with SH3 domain)
- ERCC4 (ERCC excision repair 4, endonuclease catalytic subunit)
- GLUD1 (glutamate dehydrogenase 1)
- ACOX3 (acyl-CoA oxidase 3, pristanoyl)
- PRKCA (protein kinase C alpha)
- PAK1 (p21 (RAC1) activated kinase 1)
- BCKDHA (branched chain keto acid dehydrogenase E1 subunit alpha)
- GLUD2 (glutamate dehydrogenase 2)
- MUC3A (mucin 3A, cell surface associated)
- FANCM (FA complementation group M)
- CLSPN (claspin)
- CTTN (cortactin)
- HMGA2 (high mobility group AT-hook 2)
- FANCI (FA complementation group I)
- PRKCE (protein kinase C epsilon)
- ATP7B (ATPase copper transporting beta)
- CA2 (carbonic anhydrase 2)
- RAD54L (RAD54 like)
- ABCC2 (ATP binding cassette subfamily C member 2)
- MGAT5 (alpha-1,6-mannosylglycoprotein 6-beta-N-acetylglucosaminyltransferase)
- CAV1 (caveolin 1)
- SF1 (splicing factor 1)
- TERT (telomerase reverse transcriptase)
- CENPS (centromere protein S)
- FANCD2 (FA complementation group D2)
- MUC5B (mucin 5B, oligomeric mucus/gel-forming)
- ERG (ETS transcription factor ERG)
- ERCC1 (ERCC excision repair 1, endonuclease non-catalytic subunit)
